# PMC2481274-pone.0002737.s004.xls-IFNleuk 5 up-reg-Gene Symbol

Organism: Homo sapiens
Source: Enrichr library Rummagene signatures
Set type: gene sets mined from supplementary tables of open-access papers
Resource: https://rummagene.com/

Labelled up (15):
- ISG15 (ISG15 ubiquitin like modifier)
- IFIT1 (interferon induced protein with tetratricopeptide repeats 1)
- DTX3L (deltex E3 ubiquitin ligase 3L)
- STAT1 (signal transducer and activator of transcription 1)
- IRF9 (interferon regulatory factor 9)
- PLSCR1 (phospholipid scramblase 1)
- MX2 (MX dynamin like GTPase 2)
- RIGI (RNA sensor RIG-I)
- PARP9 (poly(ADP-ribose) polymerase family member 9)
- SP110 (SP110 nuclear body protein)
- IFIH1 (interferon induced with helicase C domain 1)
- OAS2 (2'-5'-oligoadenylate synthetase 2)
- IRF7 (interferon regulatory factor 7)
- MX1 (MX dynamin like GTPase 1)
- IFIT1B (interferon induced protein with tetratricopeptide repeats 1B)

Study: PMC2481274
